Organism: Macaca mulatta
Source: Gene Ontology annotations
Aspect: biological process
Evidence codes: IEA electronic annotation

Genes annotated directly (3):
- ARX (aristaless related homeobox): involved in, IEA
- INSM1 (INSM transcriptional repressor 1): involved in, IEA
- RFX6 (regulatory factor X6): involved in, IEA

Further genes annotated to more specific terms (1):
- PAX6 (paired box 6)

GO term: pancreatic A cell differentiation
The process in which relatively unspecialized cells acquire specialized structural and functional features of a pancreatic A cell. A pancreatic A cell is a cell in the pancreas that secretes glucagon.
Identifier: GO:0003310
Synonyms: pancreatic alpha cell differentiation
Parent terms: is a enteroendocrine cell differentiation; part of endocrine pancreas development
Child terms with annotated genes: pancreatic A cell development (1)
